Organism: Sus scrofa
Source: Gene Ontology annotations
Aspect: cellular component
Evidence codes: IBA biological aspect of ancestor; IEA electronic annotation; ISS sequence or structural similarity

Genes annotated directly (6):
- A0A5G2QJP9: part of, IBA
- CRNKL1 (crooked neck pre-mRNA splicing factor 1): part of, IBA; IEA
- EFTUD2 (elongation factor Tu GTP binding domain containing 2): part of, IBA; IEA
- SNRPD2 (small nuclear ribonucleoprotein D2 polypeptide): part of, ISS
- SNRPE (small nuclear ribonucleoprotein polypeptide E): part of, IEA; ISS
- XAB2 (XPA binding protein 2): part of, IBA; IEA

Genes annotated directly: part of, IEA (27):
EIF4A3, NKAP, CWC22, CACTIN, CWC15, CDC40, SNRPF, SNRPD1, PRPF8, DHX8, CASC3, RBM8A, PRKRIP1, PRPF19, MAGOH, AQR, PPIL1, SNRNP40, SNW1, SYF2, SNRPG, SRRM2, SNRPA1, LOC100624586, SLU7,
BCAS2, FAM32A

GO term: U2-type catalytic step 2 spliceosome
A spliceosomal complex that contains the U2, U5 and U6 snRNPs bound to a splicing intermediate in which the first catalytic cleavage of the 5' splice site has occurred. The precise subunit composition differs significantly from that of the catalytic step 1, or activated, spliceosome, and includes many proteins in addition to those found in the U2, U5 and U6 snRNPs.
Identifier: GO:0071007
Synonyms: major catalytic step 2 spliceosome
Parent terms: is a U2-type spliceosomal complex; is a catalytic step 2 spliceosome
